# Proximal spinal muscular atrophy

Organism: Homo sapiens
Source: Enrichr library Rare Diseases AutoRIF ARCHS4 Predictions
Set type: genes associated with a disease
Resource: https://amp.pharm.mssm.edu/geneshot/

Genes (200):
MEF2D, PPFIA4, RP5-1187M17.10, IDS, ATP6V0A1, DNAJC6, COBL, GNB1, NGEF, KIAA0513, AK5, SNAP25, CARNS1, PTPA, SEPTIN8, GPRC5B, SCN4B, PACSIN1, YWHAH, NEURL4, EEF1A2, MINK1, HJV, CPLX1, DCTN1,
MTURN, CPLX2, KIF1C, RAP1GAP, CLCN4, PACSIN3, ATRN, ZC3H7B, PINK1, NOMO1, ARHGEF10L, PDE4DIP, ASPNAT, PHYHIP, CALM3, UBR3, FAM163B, PRPF19, CLSTN3, MAP2K1, YWHAG, BSN, IPO13, SUPT6H, SNCB,
NDRG2, SORT1, NOMO2, GLUD1, SLC1A2, PC, PNMA8B, HCN2, HTT, NFE2L1, DDN, GRIN1, BCL2L2, COQ8A, CTIF, KIF5A, SCN1B, MYO18A, KCNT1, EPB41L1, PIP5K1C, SIRPA, CNTNAP1, PI4KA, NCDN,
WBP2, SYNGR1, PRKACA, KCTD2, CAMTA2, CDC42BPB, OGDH, SYNM, FAM168B, GOT1, CADM3, MTSS2, NCS1, SMG5, MFN2, SYP, PPFIA3, NDRG4, FBXL16, KCNJ12, USP19, MAOB, DNAJB2, PPP3CB, BIN1,
GAS7, TNPO2, ZCCHC24, ATP2B2, HPCAL4, DIRAS1, TMEM151B, ARHGEF11, SLC17A7, RIMS3, SYNPO, KCNJ4, LGI3, AGT, MAPRE3, TOM1L2, KCNC3, NOP9, CORO6, MAP3K10, AGPAT3, CLUH, DCAF6, PDZD4, PLEKHM2,
GDI1, HHATL, DNM1, TUBB4A, DVL1, TP53INP2, PGM1, SCAMP5, INPP5A, SEPTIN5, GPD1L, BTBD1, SLC6A17, ATP1A3, SHISA4, MPRIP, SPTBN1, THRA, SYN2, PPP2R2C, TPPP, FOXO4, SPTAN1, GABARAPL1, ACAP3,
MAP4, ATXN7L3, NACC2, SNTA1, KCNJ9, IQSEC2, ARHGAP35, BRSK1, KCNA2, ARF3, PKD1, SLC12A5, ABCA2, TMEM63B, LDHD, KLF9, FXYD1, PPP3R1, PRKAR1B, DLG4, SPTBN4, MAP1A, ARHGEF25, VSNL1, FAM168A,
FAIM2, SLC25A23, GABRD, ACO2, HNRNPUL2, TAOK2, CHN1, RNF187, ALDH4A1, SYN1, ADAM11, TOLLIP, DYNLL2, ILRUN, CAMKK2, KIF1A, ZBTB47, SBF1, ATP2A2, AGAP3, LYNX1, TEF, KLC2, CAMK2A, DNAJC5
